# CADASIL

Organism: Rattus norvegicus
Source: Rat Genome Database disease ontology annotations
Evidence codes: ISO sequence orthology

A leukodystrophy characterized by recurrent subcortical ischemic stroke and cognitive impairment.

Genes annotated directly (2):
- Htra1 (HtrA serine peptidase 1): ISO from CTD
- Notch3 (notch receptor 3): ISO from CTD; ISO from ClinVar PMID:10371548

Identifier: DOID:13945
Synonyms: CADASILM; CASIL; cerebral arteriopathy with subcortical infarcts and leukoencephalopathy; cerebral autosomal dominant arteriopathy with subcortical infarcts and leukoencephalopathy; hereditary dementia, multi infarct type; hereditary multi-infarct dementia
Parent terms: is a leukodystrophy; is a cerebral arterial disease; is a vascular dementia
Child terms with annotated genes: autosomal recessive cerebral arteriopathy with subcortical infarcts and leukoencephalopathy 1 (1); autosomal recessive cerebral arteriopathy with subcortical infarcts and leukoencephalopathy 2 (1); autosomal dominant cerebral arteriopathy with subcortical infarcts and leukoencephalopathy 1 (1); autosomal dominant cerebral arteriopathy with subcortical infarcts and leukoencephalopathy 2 (2)
